Organism: Mus musculus
Source: MSigDB 2026.2.Mm, Mammalian Phenotype Ontology

Members (299):
Sit1, Mtus1, Pparg, Spp1, Stat6, Il17f, Fcgr3, Dock10, Slc5a2, Nek7, Bcl2l11, Fpr2, Ptger4, Ctsb, Dusp10, Adam8, Ghr, H2-D1, B2m, Il21, Hrh3, Dock8, Cxcl10, Crh, Cyp19a1,
Rorc, Nrros, Rnf128, Clec5a, Lat, Nfatc1, Tasl, Mmd, H2-DMa, Ccl2, Zfp36, Ptprc, E2f1, Shcbp1, Pdcd1lg2, Clec4a2, Clec4d, AA467197, Ptprn, Itgax, Il17a, Il17rc, H2-Ab1, Rasgrp4, Bmx,
Stat4, Fcer1g, Ptgs2, Stk17b, Nfkb1, Pdcd4, Ifih1, Rftn1, Irak1, Ccr6, Ctss, Fyn, Tyk2, Alox5ap, C3ar1, Ghrhr, Il1r2, Nr3c1, Cd200, Edil3, Ifng, Avil, Syvn1, Pglyrp1, Il6,
Cd4, Il21r, Tlr9, Il27ra, Ccr7, Acan, Ksr1, Ltb4r1, Usp25, Fen1, Sh2b3, Rel, Coro1a, Ica1, Mcph1, Ncf2, Ackr4, Il23a, Ciita, Nlrp10, Vtcn1, Tpsb2, Plcg2, Mospd2, Cytl1,
Slfn8, 1700016L21Rik, Irf1, C9orf72, Tlr7, Icos, Mbp, Zc3h12d, Il2rb, Cdkn1a, Mir140, Scarf1, H2-K1, Fcgr4, Nudt7, Zranb1, Tarm1, Nfkbib, Ghrh, Tbc1d10c, Il1b, Ephb6, Pgap3, Pla2g4a, Lepr,
Alox5, Ninj1, Batf, Dusp14, Lbr, Trex1, Cd38, Dusp22, Pglyrp2, Entpd7, Cd44, Tnfsf15, Dgkz, Vsig4, Cd55, Usp15, Polb, Tusc2, Ffar2, Pla1a, Il9r, Socs3, Cd274, Vwf, Tlr4,
Slamf9, Ifnb1, Cfp, Cd28, Tlr5, Mpo, Hr, Traf3ip2, Btn2a2, Panx3, Cd86, Ndst2, Skap2, Cx3cr1, Ighm, Cd1d1, Nod2, Fasl, Tnip1, Ash1l, Il2, Ins2, Hcst, Pdcd1, Ccl4,
Mr1, Arid5a, Prf1, Cntf, Il23r, Adamts5, Fas, Aire, Lrp3, Thop1, Map4k3, Dnase1, C1qtnf3, Cd59a, Sod3, Tyrobp, Mta2, E2f2, Il13, Cd19, Tnfrsf1a, Fcgr2b, Mir125a, Foxp3, Ltb4r2,
Lrch1, Bsg, Nlrp3, Rasgrp1, Spn, Ptgs1, Ccr1, Nfil3, H2-T23, Cd300lf, Tnfsf10, Cxcr2, Plau, Pik3cg, Mog, Flicr, Il17c, Mertk, Tigit, Clec4e, Il6st, Mpg, Muc19, Cd69, Ecm1,
Ifngr1, Pik3cd, Btk, Gpr174, Btla, Socs1, Mmp9, Cd247, Mmp2, Ccr2, Lyn, Ins1, Tnf, C3, Tbx21, Cd74, Fcgr1, Ifngr2, Gadd45b, F2rl1, Tnfrsf1b, Tnfsf13, Selp, Bhlhe40, Lta,
mt-Nd2, Rpl13a, Irak3, Cd276, Cblb, Ccr8, Syt7, Map4k1, Dusp1, Mapk3, Il4, Ern1, Csf2, Prkcq, C1qtnf6, Apoe, Ikzf4, Clec1a, Ngfr, Cd5, Lgals9, Bcl3, Il25, Pecam1, Bcl2l1,
Tsc22d3, Mir155, Tmem178, Gpsm3, Myd88, Il1r1, Ctsl, Slc1a5, Cd40lg, Lgals1, F2, Zap70, Nfe2l2, Nos2, Il27, Tnfsf4, Dusp2, Gt(ROSA)26Sor, Aif1, Sell, Ptprz1, Vdr, Cfb, Kit

Set: MP_ABNORMAL_SUSCEPTIBILITY_TO_AUTOIMMUNE_DISORDER
a change in the likelihood that an organism will develop disease characterized by production of antibodies that react with host tissues or immune effector cells that are autoreactive to endogenous peptides
Exact source: MP:0002425
